# fetal heart

Organism: Homo sapiens
Source: Enrichr library Tissue Protein Expression from Human Proteome Map
Set type: proteins with high abundance in a cell line or tissue by mass spectrometry
Resource: http://www.humanproteomemap.org/index.php

Genes (301):
SLC2A7, CAPN14, PRR19, SPANXN5, CXXC4, ADAT2, IPMK, LEMD1, TECTA, KRTAP4-2, WTIP, SKIDA1, ULK2, DRD2, DOCK8-AS1, ANKRD63, TNFRSF1A, PPP1R3B, NEU2, DMTF1, TOPORS, ZBTB8B, ZDHHC11B, ESRRA, COX7B2,
SBK2, GJA5, TCEAL7, XCL1, LOC100287852, TOGARAM2, ZNF614, THRB, IL27, ZBED8L, ARL13A, SPMIP9, ODC1, SIM2, ATRNL1, LARGE1, SAPCD1, PGBD2, PRRT4, EPYC, FBXW12, SPHKAP, DLX1, ARMC2, FOXD4L1,
SUV39H1, GPATCH2, SETD5, RYK, IFI27L2, NTN3, EFCAB3, MROH8, DCST1, LSM11, H4C7, CCM2L, L3MBTL1, ADAM21, CFAP100, TBATA, TRPC5, FANCD2OS, EMID1, TMEM74, ZNF80, SAMD3, IFNA14, ZNF3, PCDHA1,
TMEM232, BSX, PPP1R36, HSBP1L1, MARVELD2, PIGL, AASDH, ALS2CL, SLCO5A1, RND3, MMS22L, HHLA1, SLITRK3, C1orf94, OR56A3, MTRNR2L7, MCRIP2, GINS4, CPAMD8, NABP2, GALNT8, DUS4L, DPPA5, LOC100128105, GHRL,
APBB3, CDRT15P3, ANKRD13C, TRIM37, HACD1, DEFB110, SCARA3, M1AP, CNGA4, LCN6, ZNF521, RNF207, PRDM16, PPP1R15B, LRATD1, PLAAT2, TOP6BL, TRIM51, CHRNA6, CITED2, MEOX1, RAMP2, MSS51, AKIP1, EDARADD,
IFNLR1, RSPH4A, FAM47B, KCTD6, AWAT1, ZNF575, ABTB1, MOGAT1, MATN4, ZNF69, TSHR, FBXL4, DKFZP451A211, PDZD9, TLR5, SFR1, ZFAND3, CHCHD10, LINC03124, ZSCAN30, SERPINB11, MAP3K19, LGR4, ST6GALNAC5, LRRC63,
OR5K1, COL26A1, CUEDC2, TDG, KLHL28, MRFAP1L1, RFPL1, FUT2, GHR, SULT1C4, ZDHHC21, MATN3, BTBD3, ENOX1, COL9A1, GALNT15, BMP4, ZNF547, GINM1, SPINK8, GCM1, MATN1, TEK, ZNF41, GABRR3,
POU5F2, SPMAP1, LOC729162, ASB2, CCDC112, MMP15, ZNF250, SVBP, GATA5, EFNA5, PRSS35, TBX5, EDN2, SIX4, NPPA, ZNF146, CD80, TMEM220, CNMD, CELA1, ZNF773, TTLL13, SPATA31C1, L3MBTL4, GRP,
KRTAP26-1, PPP1R15A, ISM1, NKX2-1, DTHD1, NHSL1, CCNG1, CAPS2, OR6X1, PCSK9, ZBTB8A, IFNL3, ANAPC13, ZAN, TRMT9B, NKAIN3, LTK, LINC01599, EFNA4, SSUH2, ZNF883, XCL2, GEMIN7, CHRNB4, OR10Q1,
OR4X2, GPATCH3, IGSF5, RAG1, OTOR, ADRA1A, TBX4, CCDC70, METTL22, SSTR5, NLRP8, XRRA1, BEND3, SDR42E1, PGCKA1, SLC38A8, TRAF7, SGMS1, C12orf60, CBFA2T3, CEP70, BBS10, ATP6V1G3, TSHZ2, FBXL7,
ZNF37A, SERHL2, ELL2, MEOX2, ADAT3, SLC10A5, PAX9, MYADML2, KRTAP7-1, ZNF804A, ARHGEF33, FBXL19, SYT17, PAIP2B, PTGES3L, TMEM242, ST8SIA1, PROX2, MTRNR2L10, RFPL3, NKPD1, ARMCX6, CFAP126, RAVER2, SPATA31C2,
MROH9, ENO4, TADA2A, OR6C74, UMODL1, IRX4, ADGRF5, GTF2H5, CFAP20DC, MDFIC, GALNT11, DYDC2, WDR53, LNX2, MIGA1, CLK2, CORIN, ACER3, COL9A3, RUSC1, MMP21, ACVR2A, SCNN1D, EFHB, DNASE2B,
ZNF19
